mitochondrial protein processing
Arabidopsis thaliana, Gene Ontology annotations

The peptide cleavage of mitochondrial proteins, including cleavage contributing to their import.

Identifier: GO:0034982
Parent terms: is a protein processing
Aspect: biological process
Evidence codes: IBA biological aspect of ancestor

Genes annotated directly: involved in, IBA (4):
- AT3G03420 (Ku70-binding family protein)
- ftsh10 (FTSH protease 10)
- FTSH12 (FTSH protease 12)
- ftsh3 (FTSH protease 3)
